ZNF653 (zinc finger protein 653)
Homo sapiens, ChEA3, ARCHS4 co-expression library

Content: the 300 genes whose expression follows the factor's most closely across public RNA-seq samples

Co-expressed genes (300):
RAB35, PPP1R9B, REXO1, TMEM259, U2AF2, PPP6R1, ATXN7L3, PPP1R12C, CIC, NELFB, SCAF1, DCAF15, BAG6, SBF1, CSNK1G2, GNB2, ZNF865, FBXL19, ZNF787, DNAJC5, FBRS, MLLT1, PRKCSH, TAOK2, STK11,
UBE2M, BTBD2, ANAPC2, MAP2K2, ARHGDIA, GSK3A, UPF1, SH3BP5L, ERF, NACC1, LSM14B, ZMIZ2, KLF16, NEURL4, ATP6V0C, PRPF19, OGFR, PNPLA6, MAP7D1, UBTF, SART1, CENPB, TLE5, MED25, SF3A2,
PKN1, AKT1, HNRNPL, TRIM28, ZNF598, PRRC2A, MAPK8IP3, RAVER1, INTS1, SNRNP70, FBRSL1, PITPNM1, DNM2, SYMPK, GIT1, PRR12, SBNO2, MOGS, DVL1, UBALD1, IRF2BP1, WDTC1, MTA2, ABHD17A, SCRIB,
PIP5K1C, PLEKHM2, MAZ, ATN1, FZR1, KLC2, EVI5L, RNF187, RABL6, INPPL1, INO80E, HDGF, CARM1, DUS1L, ZNF777, PCNX3, CSNK1D, GRINA, RANGAP1, RAB11FIP3, PTOV1, AP1S1, XAB2, PANX2, GRK2,
EEF2, KDM5C, ZNF646, RPL28, CTDNEP1, SREBF2, CLASRP, NDOR1, LRFN4, MARK2, PTPN23, APH1A, GNB1, DGKZ, HIRA, AKT1S1, CLUH, DAPK3, KMT2B, CHMP4B, ZC3H7B, CAPN15, MINK1, ALYREF, STRN4,
PES1, IMPDH1, CPSF1, MAPKAPK2, USP5, ARHGEF2, ARFGAP1, RECQL4, ULK1, AP2A1, SEPTIN9, SDF4, HDAC10, PRKACA, PBX2, ATAD3A, SH3GLB2, RNF40, CSK, ACAP3, GPR153, DAZAP1, MTA1, POLRMT, BAX,
SUPT6H, PHRF1, SZRD1, TNK2, TRAF7, RPS6KA4, ZBTB7B, CMTR1, NCOR2, GRK6, USP19, LONP1, GATAD2A, HNRNPUL1, PTPA, ZNF512B, ZNF282, TMEM63B, TBC1D10B, EPN1, SENP3, SF1, CIZ1, WIZ, TNPO2,
CAPNS1, CHERP, HNRNPUL2-BSCL2, TELO2, SMG5, CAMTA2, CNOT3, CEP170B, CHPF2, MBD3, TRIM8, REPIN1, ATXN2L, LRP3, DNAJB2, DOT1L, CLCN7, TFE3, CTXN1, SGSM2, MAFK, PPFIA3, VASP, RAPGEF1, RAB5C,
PIK3R2, VARS1, LMTK3, ARHGEF18, KIFC2, GDI1, UBALD2, BOP1, SRRT, CCDC71, STMN3, GAK, SLC2A4RG, CALM3, MIB2, CHD3, NOP9, ZER1, ATP13A2, MGRN1, ZDHHC8, TFAP2B, MID1IP1, SCYL1, RBM38,
GPR137, GNAI2, SNAPC4, LEMD2, GIPC1, IRAK1, AP3D1, UBXN6, ZNF768, TNRC18, NCLN, SUN2, HSF1, INCENP, MAP2K7, THOP1, LMF2, NOP53, ATP13A1, LMNB2, SH3GL1, PSMD3, ARHGAP39, RAB1B, CACTIN,
RING1, AGAP3, LRRC45, EML3, ZFAND3, PFKL, DYNLL2, MAP3K11, TYK2, SF3A1, H2AX, MEN1, ANKRD52, CDC34, LRCH4, PPP2R5B, SLC4A2, EHBP1L1, ISY1-RAB43, MGAT4B, SSBP4, PACS1, RPTOR, CLPTM1, CHMP1A,
ACIN1, MROH1, EIF4G1, SRF, GGA3, ZNF358, HNRNPUL2, WDR81, YBX1, MYO9B, CCAR2, MLLT6, SKI, PGAP6, NFKB2, TSSK5P, SAMD1, PPP3R1, CCDC106, LMNB1, RARA, ARF3, SH3BP1, PPDPF, DDX54
